Organism: Homo sapiens
Source: Harmonizome
Gene-disease associations sourced from curated repositories, GWAS catalogues, animal models and the scientific literature

## Cardiac Steatosis
Genes: ANGPT1, FGF21, TM7SF2

## Parosteal Lipoma
Genes: HMGA2, LPP

## Fetal Resorption
Genes: A2M, AMH, CGB3, HAVCR2, IL7, PRL

## Laminar Heterotopia
Genes: DCX

## Enterostomy (Morphologic Abnormality)
Genes: BTBD8, MPI

## Idiopathic Cardiac Hypertrophy
Genes: LAMP2, PRKAG2

## Mature Cataract
Genes: CRYBB2

## Eggshell Calcium Deposition
Genes: BGLAP, EDIL3, MFGE8

## Alpha-Thalassemia Myelodysplasia Syndrome
Genes: ATRX, HBA1, HBA2, RUNX1

## Bilateral Nanophthalmos
Genes: RHO

## Impaired Psychomotor Development
Genes: SLC16A2

## Progressive Proximal Myelopathic Muscular Atrophy
Genes: SMN1, SMN2, TRPV4

## Paratubal Cyst
Genes: STK11

## Sickle Cell Retinopathy
Genes: ANGPTL4, PLXNA2

## Feeding Disorders
Genes: CCK, TAS2R38, UTS2, WAS

## Dermal Fibroma
Genes: CD34, MDM2

## Atp Synthase Deficiency
Genes: ATP5F1E, TIMM23, TMEM70

## Mixed Oligodendroglioma-Ependymoma
Genes: DTX1, GDNF, HES1, HEY1, IDH1, IDH2

## Pancreatic Agenesis, Congenital
Genes: PDX1, PTF1A

## Indolent Systemic Mastocytosis
Genes: HMOX1, IL6, KIT, NRAS, TNFRSF8, TNFSF11

## Nonproliferative Fibrocystic Disease
Genes: BRCA1, DCN, LPCAT1, MMP1, MMP2, RBP1

## Hemoglobin D Trait
Genes: HBA1, HBA2

## Polyuria-Polydipsia Syndrome
Genes: APLN, AVP, AVPR2, FGF21

## Ureter Small Cell Carcinoma
Genes: CHGA

## Hypersegmentation Of Neutrophil Nuclei
An excessive division of the lobes of the nucleus of a neutrophil. (Human Phenotype Ontology, HP_0004821)
Genes: FTCD

## Pancreatic Triacylglycerol Lipase Deficiency
Genes: PNLIP

## Transmissible Mink Encephalopathy
Genes: CYLD, PRNP, TNMD, TYR

## Angioimmunoblastic T-Cell Lymphoma Refractory
Genes: CCR4

## Beta-Hexosaminidase A, Pseudodeficiency Of
Genes: HEXA

## Estren-Dameshek Variant Of Fanconi Pancytopenia
Genes: FANCA


Collection: DisGeNET Gene-Disease Associations
